Organism: Mus musculus
Source: Gene Ontology annotations
Aspect: biological process
Evidence codes: IDA direct assay; IGI genetic interaction; IMP mutant phenotype; ISO sequence orthology

Genes annotated directly (6):
- App (amyloid beta precursor protein): involved in, ISO
- Csf1r (colony stimulating factor 1 receptor): involved in, ISO
- Itgam (integrin alpha M): acts upstream of or within, IDA PMID:20578039
- Nrros (negative regulator of reactive oxygen species): involved in, IMP PMID:28459434; IMP PMID:29909984
- Tlr2 (toll-like receptor 2): involved in, IGI with UniProtKB:P05067, UniProtKB:P49768 (occurs in hippocampal formation) PMID:22198949
- Tspan2 (tetraspanin 2): acts upstream of or within, IGI with Plp1 PMID:24038504; IMP PMID:24038504

GO term: microglia development
The process aimed at the progression of a microglial cell over time, from initial commitment of the cell to a specific fate, to the fully functional differentiated cell.
Identifier: GO:0014005
Synonyms: microglial cell development
Parent terms: is a glial cell development; is a myeloid cell development; part of microglia differentiation
